# adrenal gland hyperfunction

Organism: Homo sapiens
Source: DISEASES (Jensen lab), knowledge channel; confidence from 1 to 5

Excess production of ADRENAL CORTEX HORMONES such as ALDOSTERONE; HYDROCORTISONE; DEHYDROEPIANDROSTERONE; and/or ANDROSTENEDIONE. Hyperadrenal syndromes include CUSHING SYNDROME; HYPERALDOSTERONISM; and VIRILISM.

Genes annotated directly: confidence 5, MedlinePlus (7):
APC ARMC5 FH GNAS MC2R MEN1 PDE11A

Further genes annotated to more specific terms (12):
- BSND (barttin CLCNK type accessory subunit beta)
- KCNJ1 (potassium inwardly rectifying channel subfamily J member 1)
- AIP (AHR interacting HSP90 co-chaperone)
- CLCNKB (chloride voltage-gated channel Kb)
- PDE8B (phosphodiesterase 8B)
- KDM1A (lysine demethylase 1A)
- USP8 (ubiquitin specific peptidase 8)
- CLCNKA (chloride voltage-gated channel Ka)
- SLC12A1 (solute carrier family 12 member 1)
- PRKAR1A (protein kinase cAMP-dependent type I regulatory subunit alpha)
- PRKACA (protein kinase cAMP-activated catalytic subunit alpha)
- MAGED2 (MAGE family member D2)

Identifier: DOID:3947
Synonyms: adrenocortical hyperfunction; Hyperadrenalism; Hyperadrenocorticism; hypercorticism; hypercortisolism
Parent terms: is a adrenal cortex disease
Child terms with annotated genes: primary hyperaldosteronism (13); Cushing Syndrome (9)
